Gene set: FENOFIBRATE MICRONIZED
Species: Homo sapiens
Database: Harmonizome dataset DGIdb Drug Targets 2026
Link: https://dgidb.org/results?searchType=drug&searchTerms=FENOFIBRATE MICRONIZED
Set type: drug
Association: protein-drug associations by data aggregation and curation
Measurement: association by data aggregation

Genes (24):
- SCARB1 (scavenger receptor class B member 1)
- GCKR (glucokinase regulator)
- CFL1 (cofilin 1)
- ADIPOQ (adiponectin, C1Q and collagen domain containing)
- ABCA1 (ATP binding cassette subfamily A member 1)
- APOB (apolipoprotein B)
- TFPI (tissue factor pathway inhibitor)
- CD40LG (CD40 ligand)
- PPARA (peroxisome proliferator activated receptor alpha)
- HLA-A (major histocompatibility complex, class I, A)
- APOE (apolipoprotein E)
- JUN (Jun proto-oncogene, AP-1 transcription factor subunit)
- SLCO1B1 (solute carrier organic anion transporter family member 1B1)
- VEGFA (vascular endothelial growth factor A)
- IL6 (interleukin 6)
- CDK1 (cyclin dependent kinase 1)
- ABCB1 (ATP binding cassette subfamily B member 1)
- CYP2C9 (cytochrome P450 family 2 subfamily C member 9)
- TP53 (tumor protein p53)
- KCNH2 (potassium voltage-gated channel subfamily H member 2)
- CYP3A4 (cytochrome P450 family 3 subfamily A member 4)
- CYP2C19 (cytochrome P450 family 2 subfamily C member 19)
- CYP1A2 (cytochrome P450 family 1 subfamily A member 2)
- AR (androgen receptor)
